cuticle
Caenorhabditis elegans, WormEnrichr library Anatomy GeneRIF Predicted zscore

Set type: genes predicted for the term from their co-expression with genes already linked to it

Genes (200):
aagr-4 abu-12 acn-1 acs-20 acs-5 acy-3 agmo-1 alh-3 alp-1 atgp-1 atn-1 bli-3 blmp-1 bre-1 bus-5 bus-8 C01B10.11 C01F1.5 C05C8.7 C05D10.4 C06G1.1 C14B9.2 C14H10.3 C18B2.5 C23H3.2
C34C12.6 C34C6.3 C34F6.1 C34F6.10 C38H2.2 C52G5.2 cbn-1 cdh-12 cdh-5 cfh-1 clec-180 cor-1 cpna-1 cyp-42A1 D2092.4 dbd-18 dbd-8 deb-1 dec-7 dnbp-1 dpy-18 dpy-2 dpy-3 dpy-8 dre-1
dsc-4 eat-17 eef-1A.2 eff-1 egl-15 egl-44 emb-9 eps-8 exc-7 F01D5.6 F01G10.10 F07A11.4 F09B12.3 F11E6.8 F13D11.4 F13D2.1 F14B8.5 F21C10.7 F23H12.5 F30H5.3 F35H10.10 F36G3.1 F43B10.1 F44E2.4 F46G11.2
F49E10.2 F53B3.6 F54D1.6 F56D3.1 fdgt-1 fkb-3 fkb-5 fut-8 gei-1 gldi-9 glf-1 gly-6 gly-8 grd-1 grh-1 grl-7 gsnl-1 gtnt-16 H03E18.1 H42K12.3 haf-4 haf-9 hlb-1 hum-4 hum-6
ifb-1 inx-13 inx-15 inx-16 itx-1 K02G10.5 K03B8.6 K08E7.5 K10D3.4 let-4 let-805 lev-11 lgc-22 lgx-1 lin-42 lipl-6 lpr-5 lron-9 mans-2 maph-1.1 mboa-1 mct-4 mlt-10 mlt-3 mlt-8
mlt-9 mltn-3 mrp-1 mua-3 mua-6 myrf-1 nekl-3 nep-2 nhl-1 nhr-41 nhx-9 noah-1 noah-2 nrfl-1 oac-46 pan-1 pat-12 pat-2 phy-2 prmn-1 ptc-3 ptr-1 ptr-11 ptr-14 ptr-15
ptr-16 ptr-18 ptr-4 qua-1 R02F11.1 R07E3.1 rig-6 rml-4 shn-1 sma-5 smp-2 soc-2 sqt-1 sqt-2 subs-4 sups-1 T03D8.6 T04B8.5 T10H10.2 T19B10.2 T19B10.5 T26C5.2 T27A10.6 tag-297 tdo-2
test-1 tmem-24 tsp-14 unc-52 unc-53 unc-82 unc-83 vab-19 vha-11 vha-20 wdr-62 wrt-1 Y106G6H.1 Y34B4A.10 Y43F4A.1 Y54F10AM.8 Y57G11C.31 Y65B4BL.1 Y71G12B.25 Y73E7A.8 ZC123.1 ZC190.4 ZC247.2 zipt-13 ZK154.1
